Organism: Homo sapiens
Source: Gene Ontology annotations
Aspect: biological process
Evidence codes: IBA biological aspect of ancestor; IC inferred by curator; IDA direct assay; IEA electronic annotation; IGI genetic interaction; IMP mutant phenotype; IPI physical interaction; ISS sequence or structural similarity; NAS non-traceable author statement; TAS traceable author statement

Genes annotated directly (30):
- TOMM70 (translocase of outer mitochondrial membrane 70): involved in, ISS
- AIP (AHR interacting HSP90 co-chaperone): involved in, IDA PMID:14557246
- DNAJA1 (DnaJ heat shock protein family (Hsp40) member A1): involved in, IMP PMID:14752510; IBA
- BCAP31 (B cell receptor associated protein 31): involved in, IGI with TOMM40 PMID:31206022
- HK1 (hexokinase 1): involved in, IMP (has input PRKN) PMID:23962723
- TOMM40 (translocase of outer mitochondrial membrane 40): involved in, IGI with BCAP31 PMID:31206022
- PIN1 (peptidylprolyl cis/trans isomerase, NIMA-interacting 1): involved in, IMP (has input PGK1) PMID:26942675
- RALA (RAS like proto-oncogene A): involved in, IMP PMID:21822277
- IMMP2L (inner mitochondrial membrane peptidase subunit 2): involved in, IEA; IBA; ISS PMID:15814844
- MFF (mitochondrial fission factor): involved in, IMP (has input DNM1L; happens during mitochondrial fission) PMID:21149567; IDA PMID:23283981; ISS; IBA
- SARM1 (sterile alpha and TIR motif containing 1): involved in, ISS; IEA
- ISG15 (ISG15 ubiquitin like modifier): involved in, IDA PMID:33727702
- FBXO7 (F-box protein 7): involved in, IMP PMID:23933751
- MAVS (mitochondrial antiviral signaling protein): involved in, IDA PMID:23582325; IEA
- PITRM1 (pitrilysin metallopeptidase 1): involved in, TAS
- EIF2AK1 (eukaryotic translation initiation factor 2 alpha kinase 1): involved in, IDA PMID:38340717
- FKBP8 (FKBP prolyl isomerase 8): involved in, IPI with MAP1LC3B PMID:31908024
- MGARP (mitochondria localized glutamic acid rich protein): involved in, ISS
- LRRK2 (leucine rich repeat kinase 2): involved in, TAS (has input DNM1L; causally upstream of regulation of mitochondrial fission) PMID:24252804
- DNM1L (dynamin 1L): involved in, IMP PMID:23584531
- TOMM5 (translocase of outer mitochondrial membrane 5): involved in, IC PMID:18331822
- AKT1 (AKT serine/threonine kinase 1): involved in, IMP (has input PRKN) PMID:23962723
- PINK1 (PTEN induced kinase 1): involved in, IMP PMID:18957282; IMP PMID:25527497
- MTCH2 (mitochondrial carrier 2): acts upstream of or within, IMP PMID:23744079 | involved in, IEA
- RNF186 (ring finger protein 186): involved in, IMP PMID:23896122; IBA
- MARCHF5 (membrane associated ring-CH-type finger 5): involved in, IMP PMID:17606867
- HK2 (hexokinase 2): involved in, IMP (occurs in neuron; has input PRKN) PMID:23962723
- PMPCA (peptidase, mitochondrial processing subunit alpha): involved in, NAS PMID:32443488; IBA
- PMPCB (peptidase, mitochondrial processing subunit beta): involved in, NAS PMID:32443488; IBA
- TRABD (TraB domain containing): involved in, IMP PMID:40105103

Genes annotated directly: involved in, IBA (4):
TOMM34, UQCRC1, RNF229, IMMP1L

Genes annotated directly: involved in, IEA (4):
DDIT3, PRKN, TIMM8A, TSPO

Complexes and other annotated entities (1):
- Mitochondrial processing peptidase complex: involved in, NAS PMID:32443488

Further genes annotated to more specific terms (34):
- BCS1L (BCS1 ubiquinol-cytochrome c reductase complex chaperone)
- COX18 (cytochrome c oxidase assembly factor COX18)
- DNAJC15 (DnaJ heat shock protein family (Hsp40) member C15)
- DNAJC19 (DnaJ heat shock protein family (Hsp40) member C19)
- DNLZ (DNL-type zinc finger)
- GRPEL1 (GrpE like 1, mitochondrial)
- GRPEL2 (GrpE like 2, mitochondrial)
- HSP90AA1 (heat shock protein 90 alpha family class A member 1)
- HSPA4 (heat shock protein family A (Hsp70) member 4)
- HSPA9 (heat shock protein family A (Hsp70) member 9)
- MAIP1 (matrix AAA peptidase interacting protein 1)
- MOAP1 (modulator of apoptosis 1)
- MTCH1 (mitochondrial carrier 1)
- MTX1 (metaxin 1)
- MTX2 (metaxin 2)
- MTX3 (metaxin 3)
- OXA1L (OXA1L mitochondrial inner membrane insertase)
- PAM16 (presequence translocase associated motor 16)
- ROMO1 (reactive oxygen species modulator 1)
- SAMM50 (SAMM50 sorting and assembly machinery component)
- TIMM17A (translocase of inner mitochondrial membrane 17A)
- TIMM17B (translocase of inner mitochondrial membrane 17B)
- TIMM21 (translocase of inner mitochondrial membrane 21)
- TIMM23 (translocase of inner mitochondrial membrane 23)
- TIMM23B (translocase of inner mitochondrial membrane 23 homolog B)
- TIMM44 (translocase of inner mitochondrial membrane 44)
- TIMM50 (translocase of inner mitochondrial membrane 50)
- TMEM126A (transmembrane protein 126A)
- TOMM20 (translocase of outer mitochondrial membrane 20)
- TOMM20L (translocase of outer mitochondrial membrane 20 like)
- TOMM22 (translocase of outer mitochondrial membrane 22)
- TOMM40L (translocase of outer mitochondrial membrane 40 like)
- TOMM6 (translocase of outer mitochondrial membrane 6)
- TOMM7 (translocase of outer mitochondrial membrane 7)

GO term: protein localization to mitochondrion
A process in which a protein is transported to, or maintained in, a location within the mitochondrion.
Identifier: GO:0070585
Synonyms: protein localisation in mitochondrion; protein localization in mitochondrion
Parent terms: is a protein localization to organelle
Child terms with annotated genes: protein import into mitochondrial matrix (26); protein insertion into mitochondrial membrane (19); maintenance of protein location in mitochondrion (5); alpha helical protein insertion into mitochondrial outer membrane (3)
